Organism: Danio rerio
Source: Alliance of Genome Resources disease annotations
Evidence codes: IEA electronic annotation

Associated genes (1):
- proca (protein C (inactivator of coagulation factors Va and VIIIa), a): implicated via orthology, IEA based on PROC (Hsa)

Disease: placental abruption
A placenta disease that is characterized by separation of the placental lining from the uterus of the mother.
Identifier: DOID:9667
Synonyms: abruptio placenta; abruptio placentae; placental abruptions
Parent terms: is a placenta disease; is a Obstetric Labor Complications
